Organism: Homo sapiens
Source: DISEASES (Jensen lab), knowledge channel; confidence from 1 to 5

Genes annotated directly (1):
- ABCC2 (ATP binding cassette subfamily C member 2): confidence 5, MedlinePlus

Term: ICD10:E806
